# Acute bronchiolitis

Organism: Homo sapiens
Source: DisGeNET, all sources
Class: Disease or Syndrome

Score below 0.1, mostly text-mined (11):
AGER, CHI3L1, HMGB1, IFNA1, IFNA13, CXCL8, IL17A, TLR4, SCGB1A1, CPAP, IFIH1

UMLS: C0001311
